Organism: Mus musculus
Source: DoRothEA, low-confidence levels D and E
Confidence scale: A (highest, curated) to E (lowest, predicted from motifs or co-expression)

Confidence D, negative mode of regulation (1):
- Fasl (Fas ligand)

Confidence D, positive mode of regulation (17):
- Ido1 (indoleamine 2,3-dioxygenase 1)
- Abcb1b (ATP-binding cassette, sub-family B member 1B)
- Mpz (myelin protein zero)
- Igf2 (insulin-like growth factor 2)
- Abcb1a (ATP-binding cassette, sub-family B member 1A)
- Fasn (fatty acid synthase)
- Fas (Fas cell surface death receptor)
- Ptgs2 (prostaglandin-endoperoxide synthase 2)
- Bsg (basigin)
- Hoxb2 (homeobox B2)
- Spint1 (serine protease inhibitor, Kunitz type 1)
- Gjb1 (gap junction protein, beta 1)
- Il6 (interleukin 6)
- Lif (leukemia inhibitory factor)
- Ddx20 (DEAD box helicase 20)
- Hoxa2 (homeobox A2)
- Trp73 (transformation related protein 73)

Transcription factor: Egr2 (early growth response 2)
